# PHEX

Organism: Homo sapiens
Source: miEAA, miRTarBase mature

microRNAs (26):
- hsa-miR-1277-5p
- hsa-miR-155-3p
- hsa-miR-16-5p
- hsa-miR-186-5p
- hsa-miR-190a-3p
- hsa-miR-3154
- hsa-miR-329-3p
- hsa-miR-362-3p
- hsa-miR-3927-3p
- hsa-miR-3935
- hsa-miR-3941
- hsa-miR-4635
- hsa-miR-4709-3p
- hsa-miR-4719
- hsa-miR-4760-5p
- hsa-miR-4797-3p
- hsa-miR-5011-5p
- hsa-miR-545-5p
- hsa-miR-5580-3p
- hsa-miR-574-3p
- hsa-miR-590-3p
- hsa-miR-603
- hsa-miR-6831-5p
- hsa-miR-802
- hsa-miR-8061
- hsa-miR-8485
